EGR4 (Homo sapiens): relations recorded in curated interaction databases

EGR4 interacts with ABI2 (IntAct/BioGRID) [PMID 32296183]; BAG3 (IntAct/BioGRID) [PMID 32296183]; CRBN (BioGRID) [PMID 30385546]; DNMT3L (BioGRID) [PMID 24952347]; NFATC2 (HPRD) [PMID 12560487].